# CEFORANIDE

Organism: Homo sapiens
Source: Probes & Drugs

Targets (7):
- DACA: inhibitor; drug target
- DACB: inhibitor; drug target
- DACC: inhibitor; drug target
- FTSI: inhibitor; drug target
- MRCA: inhibitor; drug target
- MRCB: inhibitor; drug target
- MRDA: inhibitor; drug target
